GOBP_HYPOXIA_INDUCIBLE_FACTOR_1ALPHA_SIGNALING_PATHWAY
Mus musculus, MSigDB 2026.2.Mm, GO biological process

hypoxia-inducible factor-1alpha signaling pathway

Exact source: GO:0097411

Members (8):
- Rwdd3 (RWD domain containing 3)
- Pdk1 (pyruvate dehydrogenase kinase, isoenzyme 1)
- Hif1a (hypoxia inducible factor 1, alpha subunit)
- Cybb (cytochrome b-245, beta polypeptide)
- Egln1 (egl-9 family hypoxia-inducible factor 1)
- Vhl (von Hippel-Lindau tumor suppressor)
- Commd1 (COMM domain containing 1)
- Pdk3 (pyruvate dehydrogenase kinase, isoenzyme 3)
